Organism: Homo sapiens
Source: Alliance of Genome Resources disease annotations
Evidence codes: IAGP association of genotype and phenotype; IEA electronic annotation

Associated genes (6):
- CCL2 (C-C motif chemokine ligand 2): implicated via orthology, IEA based on Ccl2 (Mmu)
- CCR2 (C-C motif chemokine receptor 2): implicated via orthology, IEA based on Ccr2 (Mmu)
- CD46 (CD46 molecule): implicated via orthology, IEA based on Cd46 (Mmu)
- FBLN5 (fibulin 5): implicated, IAGP
- HTRA1 (HtrA serine peptidase 1): implicated, IAGP PMID:22618592
- PPARGC1A (PPARG coactivator 1 alpha): implicated via orthology, IEA based on Ppargc1a (Mmu)

Further genes annotated to more specific terms (21):
- ABCA4 (ATP binding cassette subfamily A member 4)
- APOE (apolipoprotein E)
- ARMS2 (age-related maculopathy susceptibility 2)
- C2 (complement C2)
- C3 (complement C3)
- C9 (complement C9)
- CFB (complement factor B)
- CFH (complement factor H)
- CFHR1 (complement factor H related 1)
- CFHR3 (complement factor H related 3)
- CFI (complement factor I)
- CRYBA1 (crystallin beta A1)
- CST3 (cystatin C)
- CX3CR1 (C-X3-C motif chemokine receptor 1)
- ELOVL4 (ELOVL fatty acid elongase 4)
- ERCC6 (ERCC excision repair 6, chromatin remodeling factor)
- HMCN1 (hemicentin 1)
- PROM1 (prominin 1)
- RAX2 (retina and anterior neural fold homeobox 2)
- RDH8 (retinol dehydrogenase 8)
- VLDLR (very low density lipoprotein receptor)

Disease: age related macular degeneration
A degeneration of macula and posterior pole that is characterized by a loss of vision in the center of the visual field (the macula) resulting from damage to the retina and resulting in blurring of the sharp central vision.
Identifier: DOID:10871
Synonyms: age related maculopathies; age related maculopathy; senile macular degeneration; senile macular retinal degeneration
Parent terms: is a autosomal dominant disease; is a degeneration of macula and posterior pole
Child terms with annotated genes: Stargardt disease (4); age related macular degeneration 1 (6); age related macular degeneration 2 (1); age related macular degeneration 4 (1); age related macular degeneration 6 (1); age related macular degeneration 7 (2); age related macular degeneration 8 (1); age related macular degeneration 9 (1); age related macular degeneration 11 (1); age related macular degeneration 12 (1); age related macular degeneration 13 (1); age related macular degeneration 14 (2); age related macular degeneration 15 (1); age related macular degeneration 5 (1)
